Organism: Homo sapiens
Source: miEAA, miRTarBase mature

microRNAs (14):
hsa-miR-3183, hsa-miR-4539, hsa-miR-4695-3p, hsa-miR-4723-3p, hsa-miR-4762-3p, hsa-miR-6751-3p, hsa-miR-6769b-3p, hsa-miR-6787-3p, hsa-miR-6817-3p, hsa-miR-6819-3p, hsa-miR-6845-3p, hsa-miR-6873-3p, hsa-miR-6877-3p, hsa-miR-7110-3p

microRNA set: CPXM2
